Organism: Drosophila melanogaster
Source: FlyBase phenotype annotations (phenotypic class, or the anatomical structure affected)

Genes whose perturbation gives this phenotype (4):
- asrij (asrij): asrij<9> (ectopic, third instar larval stage) PMID:22110713
- spag (spaghetti): spag<k12101> PMID:24394412
- Tl (Toll): Tl<10b> (absent, larval stage) PMID:38035083
- Zfrp8 (Zinc finger protein RP-8): Zfrp8<M-1-1> (third instar larval stage) PMID:17522156

Phenotype: secondary lobe of embryonic/larval lymph gland
Second most anterior pair of lobes of the third instar larval lymph gland. They are bulbous like the anterior lobes, but smaller than them. It is composed of prohemocytes, and rarely it contains a differentiated cell.
Identifier: FBbt:00001670
Synonyms: middle lymph gland pair
Parent terms: is a embryonic/larval lymph gland
